Organism: Homo sapiens
Source: GenCC gene-disease validity submissions

Genes (1):
- HEATR3 (HEAT repeat containing 3): limited (autosomal recessive, Ambry Genetics); strong (autosomal recessive, Labcorp Genetics (formerly Invitae)) PMID:35213692

Disease: Diamond-Blackfan anemia 21
Identifier: MONDO:0031071
